Organism: Aspergillus nidulans FGSC A4
Source: Gene Ontology annotations
Aspect: molecular function
Evidence codes: IBA biological aspect of ancestor

Genes annotated directly (1):
- ANIA_08067 (uncharacterized protein): enables, IBA

GO term: cysteine-type carboxypeptidase activity
Catalysis of the hydrolysis of a single C-terminal amino acid residue from a polypeptide chain by a mechanism in which the sulfhydryl group of a cysteine residue at the active center acts as a nucleophile.
Identifier: GO:0016807
Parent terms: is a carboxypeptidase activity; is a cysteine-type exopeptidase activity
